# hsa-miR-199a

Organism: Homo sapiens
Source: miRecords validated targets

Validated targets (1):
- LIF (LIF interleukin 6 family cytokine): PMID 19011087
